Organism: Homo sapiens
Source: CellMarker 2.0
Tissue: Blood
Condition: normal

Marker genes (2):
- HLADR: experiment (PMID 31681279, 35095831)
- ITGAX (integrin subunit alpha X): experiment (PMID 31681279, 35095831)

Cell type: Conventional dendritic cell(cDC), Blood
Cell Ontology: CL:0000990
Papers: Characterization of Phenotypes and Functional Activities of Leukocytes From Rheumatoid Arthritis Patients by Mass Cytometry. Frontiers in immunology 2019 (PMID 31681279) | CD209/CD14 + Dendritic Cells Characterization in Rheumatoid and Psoriatic Arthritis Patients: Activation, Synovial Infiltration, and Therapeutic Targeting. Frontiers in immunology 2022 (PMID 35095831)
